Organism: Danio rerio
Source: Gene Ontology annotations
Aspect: biological process
Evidence codes: IBA biological aspect of ancestor; IEA electronic annotation; IMP mutant phenotype

Genes annotated directly (3):
- elovl2: acts upstream of or within, IMP PMID:39608569 | involved in, IEA
- scd (stearoyl-CoA desaturase (delta-9-desaturase)): involved in, IBA
- scdb (stearoyl-CoA desaturase b): involved in, IBA

Genes annotated directly: involved in, IEA (4):
elovl7a, elovl1b, fads2, elovl6

Further genes annotated to more specific terms (5):
selenol, ptgis, prxl2b, ptgs1, ptges

GO term: unsaturated fatty acid biosynthetic process
The chemical reactions and pathways resulting in the formation of an unsaturated fatty acid, any fatty acid containing one or more double bonds between carbon atoms.
Identifier: GO:0006636
Synonyms: unsaturated fatty acid anabolism; unsaturated fatty acid biosynthesis; unsaturated fatty acid formation; unsaturated fatty acid synthesis
Parent terms: is a fatty acid biosynthetic process; is a unsaturated fatty acid metabolic process
Child terms with annotated genes: prostanoid biosynthetic process (5)
